GO term: positive regulation of Rho protein signal transduction
Species: Aspergillus nidulans FGSC A4
Database: Gene Ontology annotations
Description: Any process that activates or increases the frequency, rate or extent of Rho protein signal transduction.
Identifier: GO:0035025
Synonyms: up regulation of Rho protein signal transduction; up-regulation of Rho protein signal transduction; upregulation of Rho protein signal transduction
Parent terms: is a regulation of Rho protein signal transduction; is a positive regulation of small GTPase mediated signal transduction
Regulates: positively regulates Rho protein signal transduction
Aspect: biological process
Evidence codes: IEA electronic annotation

Genes annotated directly (1):
- ANIA_04685 (putative RAS small monomeric GTPase (Rsr1)): involved in, IEA
